Organism: Homo sapiens
Source: ChEA3 tissue library, brain
Content: genes co-expressed with the factor in samples of this tissue

Co-expressed genes (300):
TLX3 GADD45G LZTS1 CDKN1C HES6 TAGLN3 ELAVL3 POU2F2 TUBB2B UNCX RGS16 INSM1 TUBA4B H3-3A CLDN5 RP5-966M1.6 NR2F1 DYNLT4 DLL3 RTN4RL2 PHF21B MUSTN1 ASCL1 NR2F2 CD24
ADGRG1 MAP6 PCBP2 COTL1 NT5C1A ACTG1 POU3F4 DCC RHOU RPL24 AC073387.2 TRBV23OR9-2 GPR62 OR51A9P GNG5 TRBV24OR9-2 TRAV31 FAM110A TRAJ29 UGT1A12P DDAH2 TRDJ4 OR5G3 TRAJ34 IGKV6D-41
TRAJ35 RP11-449D8.3 RPL23AP76 TRAJ32 RP11-421B23.2 MRPS35P2 RP11-464I4.1 TRAJ17 RP11-265D20.1 RP11-618I10.3 RP11-762N20.1 TRAJ45 MTND5P34 RP1-232L22__A.1 RP11-444C12.1 RP6-29D12.2 RP5-824H1.1 RPS27P18 RP11-507A3.1 RP11-397K18.1 AC097499.2 MED15P4 TRBV22OR9-2 RP11-317O24.3 RP1-37N7.6
RP4-630C24.1 SLC25A1P4 DBET RP11-114H7.3 TRBV25OR9-2 TRAPPC2P4 CTD-2206N4.1 TRAJ18 RPL31P13 RP11-148O7.2 OR2A41P AC074033.1 RP3-364H10.1 RP11-143N13.4 RP11-292K15.1 RP4-562D20.2 ZNF861P MTCYBP6 RP11-684B2.5 RP11-357E16.1 KRT8P6 RP11-38O23.7 AP000350.8 LARP1BP3 RP11-552J9.13
CTD-2331H12.9 AC009969.1 RP11-138A23.1 IGLV3-7 RFPL4AP5 GARIN3P1 DUX4L12 RP11-182J1.11 RP11-183E24.1 TRAJ1 PRR20FP RP11-160C18.4 RP11-100N3.2 AC127391.3 UBE2V1P12 RP11-221H10.1 RP11-366N18.5 RP11-168P6.2 TRAJ59 RP11-541H12.1 RP11-119F7.6 SEPTIN14P17 TRAJ24 AC005042.3 KRTAP10-8
AC053503.2 ELOCP15 ELOCP8 LL22NC03-48A11.14 RP11-639F1.1 PRYP4 PIEZO1P1 AC013268.4 TRBJ1-4 RP5-1014O16.9 EEF1A1P40 RP11-499P1.1 NPAP1P7 RP5-891H21.1 USP9YP15 RPS17P17 RP11-136B18.1 FTLP18 CTC-788C1.2 RP11-485B17.3 RP11-529A4.10 RFPL4AP7 LCE3C AC015818.6 SPRR2C
RP11-94P11.3 RP11-539E17.3 PTP4A1P5 RP11-413N13.1 RP11-228O6.2 RP11-73B8.3 RP11-183K14.1 H2ACP1 AC004062.2 RP4-555N2.4 AC004386.3 IGLVVI-22-1 CT47A6 RP5-1021I20.7 TSPY18P TSPY19P ELOCP12 ELOCP6 IGHJ1P IGLV3-30 GU182353.5 GU182355.5 AC005042.1 AC006499.9 AC008622.1
AC010518.2 AC011380.1 AC012363.1 AC016734.1 AC022210.1 AC026449.1 AC055866.1 AC063956.1 AC063956.2 AC069499.1 AC073130.2 AC098784.1 AC104581.1 AC105009.1 AL135842.1 AL138751.1 AL158839.1 AL162426.1 AL356135.1 AP001888.1 CH17-184J24.5 CR759815.1 CR847794.1 CT476828.15 CT476828.7
CT476828.8 GU182339.12 GU182339.6 GU182343.5 GU182347.12 GU182352.6 GU182354.3 GU182354.5 GU182358.3 IGHD1-1 IGHD1-14 IGHD1-20 IGHD1-26 IGHD1-7 IGHD1OR15-1A IGHD1OR15-1B IGHD2-15 IGHD2-2 IGHD2-21 IGHD2-8 IGHD3-16 IGHD3-22 IGHD3-3 IGHD3-9 IGHD4-11
IGHD4-17 IGHD4-23 IGHD4-4 IGHD4OR15-4A IGHD4OR15-4B IGHD5-12 IGHD5-18 IGHD5-24 IGHD5-5 IGHD5OR15-5A IGHD5OR15-5B IGHD6-13 IGHD6-19 IGHD6-25 IGHD6-6 IGHD7-27 IGHVIII-22-2 MICG NMTRS-TGA3-1 RP1-66C13.2 RP11-145M9.2 RP11-157B13.10 RP11-324E6.8 RP11-467N20.8 RP4-655C5.7
RP6-166C19.18 RP6-166C19.23 TEX28P1 TEX28P2 TRBD1 TRDD1 TRDD2 TRDD3 USP9YP24 VN1R105P WI2-1043J20.1 XXBAC-BCX105G6.11 ZNF736P12Y IGHD2OR15-2A IGHD2OR15-2B GU182360.3 RP11-1437A8.2 RP11-395E19.5 RP11-586K12.7 KRT18P53 RP11-564H18.1 AL049872.1 AC018902.1 CTD-3216D2.4 TSPY16P
AC007322.5 REXO1L9P CH17-184J24.3 CH17-184J24.4 CH17-220P3.1 CH17-220P3.2 CH17-220P3.3 RP11-453N3.7 RP11-651H2.1 ELOCP35 RP11-434J24.3 MTND1P1 RP11-468N14.3 IGKV2-36 TRBJ2-1 TSPY21P RP11-552E4.4 RP11-163I18.2 IGLJ4 IGHVII-67-1 RPL37P21 LL22NC03-102D1.16 ZYXP1 RP6-166C19.17 RP6-166C19.20

Transcription factor: TFAP2B (transcription factor AP-2 beta)
